spondyloepimetaphyseal dysplasia, Pakistani type
Rattus norvegicus, Rat Genome Database disease ontology annotations

A spondyloepimetaphyseal dysplasia that is characterized by short stature, short and bowed lower limbs, mild brachydactyly, kyphoscoliosis, abnormal gait, enlarged knee joints, precocious osteoarthropathy, and normal intelligence.

Identifier: DOID:0050812
Synonyms: BCYM4; brachyolmia type 4 with mild epiphyseal and metaphyseal changes; PAPSS2-RELATED CONDITION; SEMD, Pakistani type; spondylodysplasia and premature pubarche; SPONDYLOEPIMETAPHYSEAL DYSPLASIA, PAPSS2 TYPE
Parent terms: is a autosomal recessive disease; is a spondyloepimetaphyseal dysplasia; is a Growth Disorders; is a Precocious Puberty
Evidence codes: ISO sequence orthology; ISS sequence or structural similarity

Genes annotated directly (1):
- Papss2 (3'-phosphoadenosine 5'-phosphosulfate synthase 2): ISO from OMIM; ISO from ClinVar PMID:22791835; ISS from MouseDO
